Organism: Homo sapiens
Source: Enrichr library Azimuth 2023
Set type: marker genes of a cell type
Resource: https://azimuth.hubmapconsortium.org/

Genes (9):
CALCRL, CDH11, EMCN, ENG, FN1, HMCN1, HSPG2, POSTN, VIM

Gene list: Fetal Development-L2-Heart-Endocardial Cells
